Transcription factor: FOXQ1 (forkhead box Q1)
Species: Homo sapiens
Database: ChEA3 tissue library, lymphatic
Content: genes co-expressed with the factor in samples of this tissue

Co-expressed genes (300):
KNDC1, FBXL21P, EPS8L3, MYRF, SDCBP2, ARL14, RP11-704M14.2, GRB14, NOL3, DEFB1, GHRHR, SLC12A7, DECR2, INHA, MAFK, HSF4, CDH17, ASPHD1, SLC26A9, DIP2C-AS1, RASD1, NAT2, UCN, CDA, LRRC26,
SLC7A2, CLDN9, IGFALS, NRBP2, CYP2C9, PAEP, GPT2, PRKACA, GCKR, MTND4P20, SPIRE2, ANO8, TCN1, MSRB1, SDS, ITPKA, GRAMD4, SLC6A3, SHROOM1, TMEM184A, KRT7, SALL1, RP11-290P14.2, RP11-400G3.5, MMP15,
IRX3, OR10J6P, ABCC6P1, ANGPTL4, ABCC6, CALML6, MUC13, SLC16A14, ABCC3, SLC17A9, OAT, KIFC3, CHRD, RP11-70K10.2, TGFBR3L, MROH6, CYP2C8, CTB-96E2.2, ARSL, AGT, SLC25A18, HSD17B3, RP5-966M1.6, FST, CYP2C18,
UGT1A10, AC112229.1, ADSS1, SNORC, SMUG1P1, DACT2, NGEF, GARIN1A, C10orf90, MCRIP2, S100P, HSD17B2, GNPTG, TPSP2, OPN3, KAAG1, RIDA, CPS1, MATN4, POR, FA2H, TMEM151A, SLC13A5, SERINC2, PIERCE1,
DNER, ERLN, CTD-3030D20.1, CEBPB, PIGQ, RP11-5A19.5, NOXA1, CAMSAP3, ANKRD24, TFF1, ABCC2, FAM20C, DOK4, EPS8L2, CTD-2108O9.4, MTND4P19, VPS9D1, MUC5AC, DNAAF1, MST1, MOGAT1, SHC2, UBALD1, PRSS50, HAL,
DRC4, CA5A, FTH1P19, RP11-248B24.5, BDKRB1, ITIH4, MATCAP1, APOE, ATOH7, TRMT112P4, F10, NME4, HPN, FOXA2, FNDC4, GREM2, GK, INSL4, AKR7L, DRC8, ECI1, CREB3L1, AKR1C2, KCNJ16, RAB40C,
ASL, DCDC2, TM4SF4, PCK1, LYPD1, IDUA, PRLH, HHATL, COMTD1, ADAMTS10, CDHR2, SLC67A1-AS, CATSPERB, ATP1B1, GS1-21A4.2, DPM3, AC007881.4, ENTPD8, MOCOS, MST1L, ZNF579, QTRT1, KYAT1, ACNATP, HHIPL2,
POU5F1, CRACR2B, CYP2AB1P, SOX21, NAGS, BTBD16, ASPG, CCNO, SLC33A2, KIF12, TMEM150A, RP11-321C24.4, LAD1, LBP, CFAP144P1, ATP5F1D, GPT, EME2, ASGR2, PAM16, RTL8A, FGB, PPARGC1A, MGST1, CRYBB2,
SCX, CHCHD10, APCS, ESRP2, PNKD, ANTKMT, GUCA2B, AKR7A3, HKDC1, RP11-736N17.9, COX5BP2, ASS1, PAH, ACSS3, WFIKKN1, REEP6, HGD, ANKRD53, ONECUT3, METRN, MRPL41, FGA, MT1P1, HNF1A, CHST8,
CYP4F12, A1CF, XXBAC-B444P24.10, GLDC, VXN, GLI4, CFHR1, MUC5B, DUSP23, STPG3, ECHDC2, H6PD, IER5L, UGT1A8, RTKN, NPAS2, GTF2IRD1, MTG2, TMEM161A, HPD, C2orf72, RAB17, PAIP2B, GOT1, UGT2A3,
CA12, APOB, NECAB3, APOC2, TGM3, MICALL2, SERHL2, TMEM208, KLHDC7A, PRR22, CTD-2139B15.1, RP11-1223D19.6, LDHD, CPLX2, RAP2CP1, PAK3, ACY1, NR1H4, BCL3, RTL8C, ALDH8A1, CTH, LOC102724560, PPP1R16A, AFMID,
VTN, TRIM8, SLC6A8, TESC, KLHL29, NPY6RP, CLDN1, CA9, PLIN5, ARG1, DGCR6, HOGA1, SDSL, RP11-959F10.6, RP3-431P23.2, LPIN3, ZNF703, PLXNB1, OLFM2, C4A, KRTCAP2, DIO2, TST, MYH14, F5
